RUNX1T1 (Homo sapiens): relations recorded in curated interaction databases

RUNX1T1 interacts with ABI3 (IntAct/BioGRID/HPRD) [PMID 16189514, 25416956, 32296183]; ADAMTSL4 (IntAct/BioGRID) [PMID 32296183]; ARHGAP9 (IntAct/BioGRID) [PMID 32296183]; ATN1 (IntAct/BioGRID/HPRD) [PMID 10973986, 16713569, 32296183]; BCL6 (BioGRID/HPRD) [PMID 14551142]; BIRC2 (IntAct/BioGRID) [PMID 32296183]; BRCA1 (BioGRID) [PMID 25184681]; BRME1 (IntAct/BioGRID/HPRD) [PMID 16189514, 25416956]; BSPRY (IntAct/BioGRID) [PMID 28514442]; C9orf72 (IntAct) [PMID 29950492]; CBFA2T2 (BIND/BioGRID) [PMID 12242670, 14703694, 15333839, 16189514]; CBFA2T3 (BioGRID/HPRD) [PMID 12242670, 14703694, 33961781]; CBY2 (IntAct/BioGRID) [PMID 25416956, 32296183]; CCDC197 (IntAct/BioGRID) [PMID 32296183]; CDC23 (IntAct/BioGRID) [PMID 32296183]; CDR2 (IntAct/BioGRID) [PMID 32296183]; CEP170P1 (IntAct/BioGRID) [PMID 16189514]; CEP83 (IntAct/BioGRID) [PMID 32296183]; COG6 (IntAct/BioGRID) [PMID 32296183]; CPSF7 (IntAct/BioGRID) [PMID 25416956, 32296183]; CREB3L1 (IntAct/BioGRID) [PMID 25416956]; CUL3 (BioGRID) [PMID 35563538]; DEUP1 (IntAct/BioGRID) [PMID 32296183]; DNMT1 (BioGRID) [PMID 15735013]; DVL2 (BioGRID) [PMID 34299191].
RUNX1T1 interacts with EFHC2 (IntAct/BioGRID) [PMID 25416956, 31515488]; EGLN1 (BioGRID) [PMID 34369622]; ELAVL1 (BioGRID) [PMID 19322201]; EPS8 (IntAct/BioGRID) [PMID 25416956]; ETS1 (BioGRID) [PMID 7774816]; FAM136A (IntAct/BioGRID) [PMID 32296183]; FAM9A (IntAct/BioGRID) [PMID 32296183]; FBXW7 (BioGRID) [PMID 34369622]; GFI1 (BioGRID/HPRD) [PMID 12874834]; GSE1 (IntAct/BioGRID) [PMID 25416956, 29892012]; GSK3B (BioGRID) [PMID 34369622]; HDAC1 (BIND/IntAct/BioGRID/HPRD) [PMID 9819405, 11533236, 15333839, 17389244, 25241761]; HDAC2 (BioGRID) [PMID 11533236]; HDAC3 (BIND/BioGRID/HPRD) [PMID 11533236, 15333839]; HDAC8 (BioGRID/HPRD) [PMID 11533236]; HIF1A (BioGRID) [PMID 34369622]; HOMER3 (IntAct/BioGRID) [PMID 21516116, 25416956, 32296183]; HOXB2 (IntAct/BioGRID) [PMID 32296183]; HSP90AA1 (HPRD) [PMID 10076566]; ID1 (HPRD) [PMID 11591653]; ID3 (IntAct/HPRD) [PMID 11591653, 20211142]; IHO1 (IntAct/BioGRID) [PMID 25416956, 32296183]; INSYN1 (BioGRID) [PMID 33961781]; KIAA0408 (IntAct/BioGRID) [PMID 32296183]; KIFC3 (IntAct/BioGRID) [PMID 32296183].
RUNX1T1 interacts with KPNA1 (BioGRID/HPRD) [PMID 10951564]; KPNB1 (BioGRID/HPRD) [PMID 10951564]; KRT23 (IntAct/BioGRID) [PMID 32296183]; KRT27 (IntAct/BioGRID) [PMID 32296183]; KRT33B (IntAct/BioGRID) [PMID 32296183]; KRT35 (IntAct/BioGRID) [PMID 32296183]; KRTAP13-3 (IntAct/BioGRID) [PMID 32296183]; KRTAP19-6 (IntAct/BioGRID) [PMID 32296183]; KRTAP6-2 (IntAct/BioGRID) [PMID 32296183]; KRTAP6-3 (BioGRID) [PMID 32296183]; LHX3 (IntAct/BioGRID) [PMID 32296183]; LPXN (IntAct/BioGRID) [PMID 21516116, 25416956, 32296183]; LZTS1 (IntAct/BioGRID) [PMID 32296183]; LZTS2 (IntAct/BioGRID) [PMID 25416956]; MEOX2 (IntAct/BioGRID) [PMID 25416956, 32296183]; MID2 (IntAct/BioGRID) [PMID 25416956, 32296183]; NCOR1 (BIND/IntAct/DIP/BioGRID/HPRD) [PMID 9819405, 10882117, 11113190, 11533236, 15109542, 15333839 and 4 more]; NCOR2 (IntAct/BioGRID/HPRD) [PMID 9819405, 11113190, 14982881, 17560331]; NECAB2 (IntAct/BioGRID/HPRD) [PMID 16189514, 25416956, 32296183]; NEUROG1 (IntAct/BioGRID) [PMID 20211142]; OIP5 (IntAct/BioGRID) [PMID 32296183]; OTUD4 (IntAct/BioGRID) [PMID 17353931]; PCBD2 (IntAct/BioGRID) [PMID 20211142]; PIAS2 (IntAct/BioGRID) [PMID 32296183]; PLSCR3 (IntAct/BioGRID) [PMID 32296183].
RUNX1T1 interacts with PRDM12 (BioGRID) [PMID 33961781]; PRDM14 (IntAct/BioGRID) [PMID 20211142, 25416956, 28514442, 32296183, 33961781]; PRDM16 (BioGRID) [PMID 32296183]; PRDM6 (IntAct/BioGRID) [PMID 32296183]; PRKAR1B (IntAct/BioGRID) [PMID 32296183]; PRKAR2A (BioGRID/HPRD) [PMID 11593431]; PSMC5 (IntAct/BioGRID) [PMID 28514442, 33961781]; PSMD11 (IntAct) [PMID 17353931]; RAD54L2 (IntAct/BioGRID) [PMID 32296183]; RBPJ (BioGRID) [PMID 18332109]; REL (IntAct/BioGRID) [PMID 32296183]; RNF4 (IntAct/BioGRID) [PMID 32296183]; RTN4IP1 (IntAct/BioGRID) [PMID 32296183]; RUNX1 (BioGRID) [PMID 10882117, 22498736]; SH3RF1 (BioGRID) [PMID 32296183]; SIN3A (BIND/BioGRID/HPRD) [PMID 11150306, 15333839, 16227606]; SON (IntAct/DIP) [PMID 18952841]; SORBS3 (IntAct/BioGRID) [PMID 32296183]; SP1 (IntAct) [PMID 18519037]; SPEN (BioGRID) [PMID 18332109]; SPRY2 (IntAct/BioGRID) [PMID 25416956, 32296183]; STX11 (IntAct/BioGRID) [PMID 25416956]; SYCE1 (IntAct/BioGRID) [PMID 32296183]; SYCE3 (IntAct/BioGRID) [PMID 28514442, 33961781]; TAF9B (IntAct/BioGRID/HPRD) [PMID 16189514].
RUNX1T1 interacts with TAL2 (IntAct/BioGRID) [PMID 20211142]; TBX5 (BioGRID) [PMID 35182466]; TCF12 (BIND/IntAct/DIP/BioGRID) [PMID 15333839, 16803958, 31515488]; TCF3 (BIND/BioGRID/HPRD) [PMID 15333839]; TCF4 (BIND/IntAct/BioGRID/HPRD) [PMID 15333839, 25609649, 28514442, 33961781]; TEKT1 (IntAct/BioGRID) [PMID 32296183]; TFIP11 (IntAct/BioGRID) [PMID 32296183]; THRAP3 (IntAct/BioGRID) [PMID 17353931]; TRIM33 (IntAct/BioGRID) [PMID 20603019]; TRIM42 (IntAct/BioGRID) [PMID 25416956]; TRIM54 (IntAct/BioGRID) [PMID 32296183]; UBE2E2 (BioGRID) [PMID 18073335]; UBQLN4 (IntAct/BioGRID/HPRD) [PMID 16713569]; VDR (BioGRID) [PMID 12460926]; VIRMA (BioGRID) [PMID 29507755]; VPS52 (IntAct/BioGRID) [PMID 32296183]; WBP11 (IntAct/BioGRID/HPRD) [PMID 16189514, 32296183]; XIAP (IntAct/BioGRID) [PMID 32296183]; YTHDC1 (BioGRID) [PMID 34048709]; ZBTB16 (IntAct/BioGRID/HPRD) [PMID 10688654, 11090081, 25241761]; ZFP36 (IntAct/BioGRID) [PMID 32296183]; ZFP90 (IntAct/BioGRID) [PMID 32296183]; ZMAT1 (BioGRID) [PMID 32296183]; ZMYM4 (IntAct/BioGRID) [PMID 25416956]; ZNF343 (IntAct/BioGRID) [PMID 32296183].
RUNX1T1 interacts with ZNF652 (IntAct/HPRD) [PMID 16966434]; ZNF655 (IntAct/BioGRID) [PMID 32296183].